Mast4
Mus musculus, miEAA, miRTarBase mature

microRNAs (6):
- mmu-miR-329-3p
- mmu-miR-362-3p
- mmu-miR-466f-3p
- mmu-miR-466i-3p
- mmu-miR-466m-3p
- mmu-miR-466o-3p
